# DNA-binding transcription repressor activity

Organism: Homo sapiens
Source: Gene Ontology annotations
Aspect: molecular function
Evidence codes: IDA direct assay; IEA electronic annotation; IMP mutant phenotype; ISS sequence or structural similarity; TAS traceable author statement

A DNA-binding transcription factor activity that represses or decreases the transcription of specific gene sets.

Genes annotated directly (17):
- MSX2 (msh homeobox 2): enables, IEA
- TWIST1 (twist family bHLH transcription factor 1): enables, IDA (has input RNAcentral:URS0000316FA5_9606; occurs in liver; part of negative regulation of miRNA transcription) PMID:27027434
- HSF5 (heat shock transcription factor 5): enables, IEA
- E2F8 (E2F transcription factor 8): enables, ISS; IEA
- HES1 (hes family bHLH transcription factor 1): enables, IEA
- SPI1 (Spi-1 proto-oncogene): enables, IDA (has input MT1G; has input VIM) PMID:20139074
- ZBTB7B (zinc finger and BTB domain containing 7B): enables, ISS; IEA
- ZNF418 (zinc finger protein 418): enables, IDA PMID:18084723
- YY1 (YY1 transcription factor): enables, TAS PMID:1946405
- E2F7 (E2F transcription factor 7): enables, IDA PMID:22802528; ISS; IEA
- TCF7 (transcription factor 7): enables, ISS
- RARA (retinoic acid receptor alpha): enables, IMP (has input RNAcentral:URS0000233054_9606; part of negative regulation of miRNA transcription; part of cellular response to retinoic acid) PMID:28122350
- SOX13 (SRY-box transcription factor 13): enables, ISS; IEA
- SOX6 (SRY-box transcription factor 6): enables, ISS
- NR6A1 (nuclear receptor subfamily 6 group A member 1): enables, IDA (has input POU5F1; part of positive regulation of mesenchymal stem cell differentiation) PMID:26769970; IEA
- SMAD3 (SMAD family member 3): enables, IDA (has input PPP1R3G; part of transforming growth factor beta receptor signaling pathway) PMID:28467929
- HIF1A (hypoxia inducible factor 1 subunit alpha): enables, IMP (occurs in mesenchymal stem cell of adipose tissue; has input RNAcentral:URS0000574A2C_9606; part of negative regulation of miRNA transcription) PMID:31368162

Further genes annotated to more specific terms (296):
AEBP1, AHRR, ARX, ASCL1, ASCL2, ASCL3, ASCL4, ASCL5, ATF3, ATF7, BACH1, BACH2, BATF3, BCL11A, BCL6, BCL6B, BHLHE40, BHLHE41, CC2D1A, CC2D1B, CDX2, CEBPB, CREB3L1, CREM, CTCF,
CUX2, DACH1, DEAF1, DLX4, DMBX1, E2F6, E4F1, ELK3, EN1, ENO1, ERF, ESRRA, ESX1, ETS2, ETV3, ETV6, ETV7, FERD3L, FEZF1, FEZF2, FOXA2, FOXD3, FOXK1, FOXK2, FOXO1,
FOXO3, FOXP1, FOXP2, FOXP3, FOXP4, FOXQ1, FOXR1, FOXS1, GATA3, GFI1, GLI3, GLIS2, GLIS3, GSC, GTF2IRD1, GZF1, HAND1, HDGF, HELT, HES2, HES5, HES6, HESX1, HEY1, HEY2,
HEYL, HHEX, HIC1, HIC2, HINFP, HIVEP1, HMX1, HOXA2, HOXB13, HOXB8, HOXD9, HSF1, IKZF5, INSM1, INSM2, IRF2, IRF3, IRF8, IRX1, IRX2, IRX3, ISX, JDP2, JPH2, JUN,
KCNIP3, KLF12, KLF16, KLF8, KRABD1, KRABD4, KRABD5, LRRFIP1, MAFK, MAX, MITF, MLX, MLXIPL, MNT, MNX1, MSC, MSX1, MXD1, MXD3, MXI1, MYC, MYPOP, MYT1L, MZF1, NACC1,
NACC2, NANOG, NEUROG3, NFATC2, NFATC3, NFATC4, NFE2L1, NFE2L3, NFIL3, NFKB1, NFX1, NKX3-2, NKX6-1, NKX6-2, NKX6-3, NR1D1, NR1D2, NR2C1, NR2E1, NR2F1, NR2F2, NR2F6, NR3C1, OTP, OVOL1,
OVOL2, PATZ1, PAX4, PAX6, PITX2, PLAGL1, POU4F1, POU4F2, POU5F1, POU6F1, PPARA, PPARD, PPARG, PRDM1, PRDM12, PRDM16, PRDM2, PRDM5, PROP1, PROX1, PRRX1, PURA, PURB, RELA, REST,
RORC, SAMD11, SAMD7, SATB1, SCRT1, SCRT2, SKI, SKIL, SMAD5, SNAI1, SNAI2, SNAI3, SOX30, SP2, SP3, SP5, SREBF2, TBX15, TBX18, TBX2, TBX21, TBX3, TCF21, TCF3, TCF7L2,
TCFL5, TFAP2A, TFAP2C, TFEC, TGIF1, TGIF2, TGIF2LX, TGIF2LY, THAP1, THAP11, TP53, TRPS1, VAX1, VAX2, VSX2, ZBED2, ZBED6, ZBTB1, ZBTB10, ZBTB12, ZBTB14, ZBTB16, ZBTB17, ZBTB18, ZBTB2,
ZBTB20, ZBTB21, ZBTB25, ZBTB26, ZBTB32, ZBTB33, ZBTB34, ZBTB35, ZBTB37, ZBTB39, ZBTB4, ZBTB45, ZBTB46, ZBTB49, ZBTB5, ZBTB6, ZBTB7A, ZBTB8A, ZC3H4, ZC3H6, ZC3H8, ZEB1, ZEB2, ZFHX3, ZFP90,
ZFP92, ZGPAT, ZKSCAN3, ZNF134, ZNF140, ZNF148, ZNF155, ZNF175, ZNF202, ZNF205, ZNF217, ZNF219, ZNF221, ZNF224, ZNF225, ZNF239, ZNF25, ZNF263, ZNF281, ZNF350, ZNF354C, ZNF485, ZNF492, ZNF493, ZNF512B,
ZNF530, ZNF536, ZNF558, ZNF572, ZNF589, ZNF652, ZNF668, ZNF688, ZNF692, ZNF729, ZNF746, ZNF747, ZNF750, ZNF76, ZNF800, ZNF85, ZNF892, ZNF91, ZNF93, ZNF98, ZNF99

Identifier: GO:0001217
Parent terms: is a DNA-binding transcription factor activity
Child terms with annotated genes: DNA-binding transcription repressor activity, RNA polymerase II-specific (303)
